Organism: Homo sapiens
Source: Enrichr library Rare Diseases GeneRIF Gene Lists
Set type: genes associated with a disease
Resource: https://www.ncbi.nlm.nih.gov/gene/about-generif

Genes (158):
IL10, CCR10, ATP8B1, SULT2A1, MIR222, SERPINA1, FOXO3, ABCB4, CD14, KIR3DL1, ATP5F1A, DOCK8, SLC4A2, MCL1, HLA-A, PROM1, AKT1, HAMP, ANGPT2, MMP2, DBT, DNASE1, ENPP2, ABCB1, CLDN1,
PDCD1, NOD2, CD163, HP, RNU2-1, ICOS, CX3CL1, CCL5, REL, NOD1, PKM, FUT3, PDX1, ATG16L1, CFTR, GPR35, ATP7B, TFF3, SLC22A4, CDKN2A, CXCL8, FASLG, DLAT, RSPO3, AIRE,
CYP2D6, HLA-B, MADCAM1, PNPLA3, CCR5, GSTT1, CD40, DEFB4A, CD28, MUC5AC, RDX, NEUROG3, TP53, SOCS1, HRAS, UCP2, TGFB1, TNFSF10, MIR122, AOC3, CCL1, IL23R, PTPN22, FOXO1, IL6,
MUTYH, EYA4, HLA-DRB1, DLG5, SLC22A5, MIR7-1, BCL2L11, MIR483, CYP3A4, ABCB11, MIR155, NLRP3, ERBB2, MIR506, CX3CR1, NR1I2, TNF, C4B, TCF4, PIK3CD, MICA, IL2RA, UGT1A3, ABCC2, ELK1,
MIR194-1, MUC4, ENPP7, BCL3, DEFB1, MMP1, CLU, IL21, MEN1, PRSS2, PTGS2, HLA-C, POU5F1, SCTR, DMBT1, CDKN1B, ETS1, XDH, HLA-DQB1, ENTPD1, DCDC2, IL17A, VDR, GPBAR1, AICDA,
HLA-DQA1, PTGES, FCRL3, CEACAM5, CARD9, ALPL, RORC, FAS, ICAM1, PARK7, MIR150, CCL28, MIR200B, IL2, TFF2, FOXP3, S100A9, ESR1, CCR8, MMP3, KLRK1, MST1, FUT2, NEIL1, NHERF1,
SPP1, CTLA4, CCL25, PRTN3, NR1H4, TLR4, RETN, EGFR

Gene list: Primary sclerosing cholangitis
